GO term: negative regulation of metaphase/anaphase transition of meiotic cell cycle
Species: Mus musculus
Database: Gene Ontology annotations
Description: Any process that stops, prevents or reduces the frequency, rate or extent of metaphase/anaphase transition of meiotic cell cycle.
Identifier: GO:1902103
Synonyms: down regulation of meiotic metaphase/anaphase transition; down regulation of metaphase/anaphase transition of meiotic cell cycle; down-regulation of meiotic metaphase/anaphase transition; down-regulation of metaphase/anaphase transition of meiotic cell cycle; downregulation of meiotic metaphase/anaphase transition; downregulation of metaphase/anaphase transition of meiotic cell cycle
Parent terms: is a negative regulation of meiotic cell cycle phase transition; is a negative regulation of metaphase/anaphase transition of cell cycle; is a regulation of metaphase/anaphase transition of meiotic cell cycle; is a negative regulation of meiotic chromosome separation
Regulates: negatively regulates metaphase/anaphase transition of meiotic cell cycle
Child terms with annotated genes: meiotic spindle checkpoint signaling (2)
Aspect: biological process
Evidence codes: IBA biological aspect of ancestor; IMP mutant phenotype

Genes annotated directly (1):
- Mos (Mos proto-oncogene, serine/threonine kinase): involved in, IMP (happens during female meiosis II) PMID:8015609; IMP (happens during female meiosis II) PMID:8015610; IBA

Further genes annotated to more specific terms (2):
- Chfr (checkpoint with forkhead and ring finger domains)
- Ttk (Ttk protein kinase)
